Organism: Candida albicans SC5314
Source: Gene Ontology annotations
Aspect: cellular component
Evidence codes: IBA biological aspect of ancestor

Genes annotated directly (2):
- RAV2 (Rav2p): part of, IBA
- CAALFM_C300630WA (uncharacterized protein): part of, IBA

GO term: RAVE complex
A multisubunit complex that in Saccharomyces is composed of three subunits, Rav1p, Rav2p and Skp1p. Acts transiently to catalyze assembly of cytoplasmic V1, with membrane embedded V0 to form the V-ATPase holoenzyme.
Identifier: GO:0043291
Parent terms: is a protein-containing complex; part of cytoplasm
